Organism: Mus musculus
Source: miEAA, GO Annotations indirect mature

microRNAs (154):
mmu-miR-466a-3p, mmu-miR-16-5p, mmu-miR-1896, mmu-miR-200b-3p, mmu-miR-342-5p, mmu-miR-466f-3p, mmu-miR-20b-5p, mmu-miR-24-3p, mmu-miR-3077-3p, mmu-miR-741-3p, mmu-miR-199a-5p, mmu-miR-103-3p, mmu-miR-101a-3p, mmu-miR-128-3p, mmu-miR-195a-5p, mmu-miR-466k, mmu-miR-466i-5p, mmu-miR-758-3p, mmu-miR-1195, mmu-miR-3473a, mmu-miR-381-3p, mmu-miR-362-3p, mmu-miR-675-3p, mmu-miR-152-3p, mmu-miR-194-5p,
mmu-miR-29c-3p, mmu-miR-27a-3p, mmu-miR-212-3p, mmu-miR-200c-3p, mmu-miR-185-5p, mmu-miR-5114, mmu-miR-15a-5p, mmu-miR-1943-5p, mmu-miR-106a-5p, mmu-miR-466d-3p, mmu-miR-344-3p, mmu-miR-155-5p, mmu-miR-106b-5p, mmu-miR-125b-5p, mmu-miR-200a-3p, mmu-miR-20a-5p, mmu-miR-210-3p, mmu-miR-466l-5p, mmu-miR-29a-3p, mmu-miR-33-5p, mmu-miR-344c-3p, mmu-miR-129-5p, mmu-miR-378b, mmu-miR-17-3p, mmu-miR-495-3p,
mmu-miR-146b-5p, mmu-miR-22-3p, mmu-miR-5133, mmu-miR-3064-5p, mmu-miR-188-5p, mmu-miR-1966-5p, mmu-miR-297a-5p, mmu-miR-137-3p, mmu-miR-19b-3p, mmu-miR-182-5p, mmu-miR-135a-2-3p, mmu-miR-340-5p, mmu-miR-214-3p, mmu-miR-3086-3p, mmu-miR-466i-3p, mmu-miR-370-3p, mmu-miR-223-3p, mmu-miR-132-3p, mmu-miR-466e-3p, mmu-miR-382-3p, mmu-miR-3072-3p, mmu-miR-676-3p, mmu-miR-687, mmu-miR-7b-5p, mmu-miR-3471,
mmu-miR-297b-3p, mmu-miR-140-5p, mmu-miR-541-5p, mmu-miR-190a-5p, mmu-miR-362-5p, mmu-miR-501-5p, mmu-let-7b-5p, mmu-miR-669g, mmu-miR-543-3p, mmu-miR-148a-3p, mmu-miR-27b-3p, mmu-miR-217-5p, mmu-miR-29b-3p, mmu-miR-669f-3p, mmu-miR-31-5p, mmu-miR-377-3p, mmu-miR-499-5p, mmu-miR-30e-5p, mmu-miR-539-3p, mmu-miR-669b-5p, mmu-miR-203-3p, mmu-miR-126a-3p, mmu-miR-882, mmu-miR-466b-3p, mmu-miR-1960,
mmu-miR-1b-5p, mmu-miR-136-5p, mmu-miR-146a-5p, mmu-miR-677-5p, mmu-miR-466l-3p, mmu-miR-467g, mmu-miR-26a-5p, mmu-miR-466q, mmu-let-7e-5p, mmu-miR-150-5p, mmu-miR-138-5p, mmu-miR-3085-3p, mmu-miR-33-3p, mmu-miR-1936, mmu-miR-298-5p, mmu-miR-466m-3p, mmu-miR-148b-3p, mmu-miR-329-3p, mmu-miR-666-3p, mmu-miR-3475-3p, mmu-miR-1897-5p, mmu-miR-149-5p, mmu-miR-93-5p, mmu-miR-9-5p, mmu-miR-34a-5p,
mmu-miR-590-3p, mmu-miR-212-5p, mmu-miR-122-5p, mmu-miR-709, mmu-miR-466n-3p, mmu-miR-451a, mmu-miR-1898, mmu-miR-3089-5p, mmu-miR-1192, mmu-miR-466d-5p, mmu-miR-425-5p, mmu-miR-1194, mmu-miR-669m-3p, mmu-miR-1894-5p, mmu-miR-124-3p, mmu-miR-324-3p, mmu-miR-204-5p, mmu-miR-466p-3p, mmu-miR-34b-5p, mmu-miR-29b-1-5p, mmu-miR-199a-3p, mmu-miR-466o-3p, mmu-miR-1929-5p, mmu-miR-181a-5p, mmu-miR-466c-3p,
mmu-miR-99b-5p, mmu-miR-1197-3p, mmu-miR-17-5p, mmu-miR-301b-3p

microRNA set: positive regulation of endothelial cell proliferation (GO:0001938)
